Organism: Rattus norvegicus
Source: Rat Genome Database disease ontology annotations
Evidence codes: ISO sequence orthology

Genes annotated directly (1):
- Hoxb1 (homeo box B1): ISO from CTD PMID:24239177

Disease: Hereditary Congenital Facial Paresis
Identifier: DOID:9001799
Synonyms: Congenital Facial Palsy, Unilateral or Bilateral
Parent terms: is a facial paralysis; is a Facial Asymmetry
Child terms with annotated genes: Hereditary Congenital Facial Paresis 3 (1)
